# regulation of D-glucose transmembrane transport

Organism: Macaca mulatta
Source: Gene Ontology annotations
Aspect: biological process
Evidence codes: IEA electronic annotation

Any process that modulates the frequency, rate or extent of glucose transport across a membrane. Glucose transport is the directed movement of the hexose monosaccharide glucose into, out of or within a cell, or between cells, by means of some agent such as a transporter or pore.

Genes annotated directly: involved in, IEA (4):
- TRIB3 (tribbles pseudokinase 3)
- OCLN (occludin)
- FFAR4 (free fatty acid receptor 4)
- PRKCB (protein kinase C beta)

Further genes annotated to more specific terms (39):
- FGF21 (fibroblast growth factor 21)
- ITLN1 (intelectin 1)
- NR4A3 (nuclear receptor subfamily 4 group A member 3)
- CLTCL1 (clathrin heavy chain like 1)
- PID1 (phosphotyrosine interaction domain containing 1)
- INS (insulin)
- PTH (parathyroid hormone)
- INPP5K (inositol polyphosphate-5-phosphatase K)
- ENPP1 (ectonucleotide pyrophosphatase/phosphodiesterase 1)
- OSBPL8 (oxysterol binding protein like 8)
- PEA15 (proliferation and apoptosis adaptor protein 15)
- LEP (leptin)
- BRAF (B-Raf proto-oncogene, serine/threonine kinase)
- ADIPOQ (adiponectin, C1Q and collagen domain containing)
- PTPRM (protein tyrosine phosphatase receptor type M)
- NFE2L2 (NFE2 like bZIP transcription factor 2)
- PTPN11 (protein tyrosine phosphatase non-receptor type 11)
- CLIP3 (CAP-Gly domain containing linker protein 3)
- POU4F2 (POU class 4 homeobox 2)
- IRS1 (insulin receptor substrate 1)
- CAPN10 (calpain 10)
- CERS1 (ceramide synthase 1)
- PRKCI (protein kinase C iota)
- C2CD5 (C2 calcium dependent domain containing 5)
- AKT2 (AKT serine/threonine kinase 2)
- GRB10 (growth factor receptor bound protein 10)
- OPN3 (opsin 3)
- FGF19 (fibroblast growth factor 19)
- CTNND1 (catenin delta 1)
- C1QTNF12 (C1q and TNF related 12)
- IRS2 (insulin receptor substrate 2)
- INSR (insulin receptor)
- C3 (complement C3)
- ZDHHC7 (zinc finger DHHC-type palmitoyltransferase 7)
- AKT1 (AKT serine/threonine kinase 1)
- APPL1 (adaptor protein, phosphotyrosine interacting with PH domain and leucine zipper 1)
- RHOQ (ras homolog family member Q)
- APPL2 (adaptor protein, phosphotyrosine interacting with PH domain and leucine zipper 2)
- IGF1 (insulin like growth factor 1)

Identifier: GO:0010827
Synonyms: regulation of glucose transmembrane transport
Parent terms: is a regulation of transmembrane transport
Regulates: regulates D-glucose transmembrane transport
Child terms with annotated genes: positive regulation of D-glucose transmembrane transport (31); negative regulation of D-glucose transmembrane transport (10); regulation of D-glucose import across plasma membrane (31)
